GO term: vinculin binding
Species: Rattus norvegicus
Database: Gene Ontology annotations
Description: Binding to vinculin, a protein found in muscle, fibroblasts, and epithelial cells that binds actin and appears to mediate attachment of actin filaments to integral proteins of the plasma membrane.
Identifier: GO:0017166
Parent terms: is a cytoskeletal protein binding
Aspect: molecular function
Evidence codes: IBA biological aspect of ancestor; IEA electronic annotation; IPI physical interaction; ISO sequence orthology

Genes annotated directly (2):
- Dlc1 (DLC1 Rho GTPase activating protein): enables, IPI with Vcl PMID:15506980
- Synm (synemin): enables, IBA; ISO

Genes annotated directly: enables, ISO (5):
Actn1, Pxn, Rtcb, Tln1, Utrn

Genes annotated directly: enables, IEA; ISO (6):
Coro2b, Ctnna1, Dag1, Dmd, Nrap, Sorbs3
